# MP_ABNORMAL_PLATELET_SEROTONIN_LEVEL

Organism: Mus musculus
Source: MSigDB 2026.2.Mm, Mammalian Phenotype Ontology

anomaly in the amount in platelets of serotonin, a biochemical messenger and regulator, found in the CNS, gastrointestinal tract, and produced by platelets that mediates neurotransmission, gastrointestinal motility, hemostasis, and cardiovascular integrity

Members (16):
- Ap3b1 (adaptor-related protein complex 3, beta 1 subunit)
- Lyst (lysosomal trafficking regulator)
- Bloc1s5 (biogenesis of lysosomal organelles complex-1, subunit 5, muted)
- Rab27b (RAB27B, member RAS oncogene family)
- Hps4 (HPS4, biogenesis of lysosomal organelles complex 3 subunit 2)
- Hps1 (HPS1, biogenesis of lysosomal organelles complex 3 subunit 1)
- Slc35d3 (solute carrier family 35, member D3)
- Rab27a (RAB27A, member RAS oncogene family)
- Ap3d1 (adaptor-related protein complex 3, delta 1 subunit)
- Dtnbp1 (dystrobrevin binding protein 1)
- Rabggta (Rab geranylgeranyl transferase, a subunit)
- Bloc1s6 (biogenesis of lysosomal organelles complex-1, subunit 6, pallidin)
- Hps3 (HPS3, biogenesis of lysosomal organelles complex 2 subunit 1)
- Slc7a11 (solute carrier family 7 (cationic amino acid transporter, y+ system), member 11)
- Bloc1s4 (biogenesis of lysosomal organelles complex-1, subunit 4, cappuccino)
- Hps5 (HPS5, biogenesis of lysosomal organelles complex 2 subunit 2)

Exact source: MP:0004723
